Gene set: sebocyte
Species: Homo sapiens
Database: Harmonizome dataset TISSUES Text-mining Tissue Protein Expression Evidence Scores
Description: These cells form sebaceous glands. Sebocytes are epithelial cells that originate from a basal cell layer at the periphery of the gland. (BRENDA Tissue and Enzyme Source Ontology, BTO_0004613)
Set type: tissue
Association: protein-tissue associations from automated text-mining of biomedical literature
Measurement: association by text-mining

Genes (146):
MC5R MPZL3 MC1R CRHBP KRT4 PPARG AR PLIN1 KRT15 PPARA PLIN2 PLIN5 CRABP2 SREBF1 LGALS12 SCD PLET1 KRT7 KRT10 NPS LRIG1 HRNR DPP9 DGAT1 PLIN3
CLEC2A DPP8 PPARD MPZL2 DCAF7 FADS2 KRT37 GSDMA CRHR1 HSD17B1P1 ABHD5 SLC24A4 HERC2 LORICRIN FLG CRHR2 KRT14 ASIP NDUFA9 PIP DHRS9 VDR TEC ADSL KRT17
IGF1 TLR2 IVL LEF1 KRT16 WNT10B NR1H3 POMC FA2H ELOVL4 ELOVL5 SPRR1B ANGPTL4 ALOX15B NR1H2 TLE4 CYP1A1 DEFB4A INS OCA2 SOX9 PAK2 RDH5 CRH PTGER4
CAMP HSD3B1 MAML2 CYP2R1 STS LCN2 NRIP1 GJB3 LTBP3 ANPEP CEBPD PTGS2 LTBP2 ANKK1 CASP14 IL6 TRIB3 SPG7 FABP5 CEACAM1 KRT5 PCNA IHH MIR203A CNR2
PTCH1 MYC ESR2 FGFR2 MC4R HSD17B2 ESR1 H4C12 H4C4 H4C5 H4C6 H4C8 H4C1 H4C2 H4C3 H4C11 H4C9 H4C14 H4C15 MMP1 H4C13 H4C16 LTA4H CXCL8 DCD
TRPV1 LHX2 GLI1 MKI67 S100A7 SLC27A1 TAC1 FGF5 COASY KRT13 PGF MLANA MNT CA6 FDFT1 KRT19 FASN STAB2 MCM2 KRT8 COL17A1
